Set: TG(20:3(5Z,8Z,11Z)/20:4(8Z,11Z,14Z,17Z)/o-18:0)
Species: Homo sapiens
Database: Harmonizome dataset HMDB Metabolites of Enzymes
Link: http://www.hmdb.ca/metabolites/HMDB51336
Set type: metabolite
Association: protein-metabolite associations by manual literature curation
Measurement: association by literature curation

Genes (34):
APOA1 APOA4 APOA5 APOB APOC3 APOE CD36 CEL CES1 CETP CPT1A CPT1B CPT2 DGAT1 DGAT2 LIPA LIPC LIPE LIPF LIPG LPL MGLL MOGAT1 MOGAT2 MOGAT3
MTTP P4HB PLB1 PNLIP PNLIPRP1 PNLIPRP2 PNPLA3 PNPLA4 SLC27A1
